Disease: mitochondrial complex IV deficiency nuclear type 8
Species: Xenopus laevis
Database: Alliance of Genome Resources disease annotations
Description: A COX deficiency, benign infantile mitochondrial myopathy characterized by normal early development followed by the onset of slowly progressive decline in neurologic function in the first decade of life resulting in gait difficulties, spasticity, dysarthria, hypotonia, and variable intellectual disability that has material basis in homozygous mutation in the TACO1 gene on chromosome 17q23.3.
Identifier: DOID:0070495
Synonyms: MC4DN8; TACO1-related condition
Parent terms: is a autosomal recessive disease; is a COX deficiency, benign infantile mitochondrial myopathy
Evidence codes: IEA electronic annotation

Associated genes (1):
- taco1.S (translational activator of mitochondrially encoded cytochrome c oxidase I S homeolog): implicated via orthology, IEA based on TACO1 (Hsa)
